Organism: Mus musculus
Source: Alliance of Genome Resources disease annotations
Evidence codes: IEA electronic annotation; TAS traceable author statement

Associated genes (2):
- Ccn1 (cellular communication network factor 1): marker via orthology, IEA based on CCN1 (Hsa)
- Pfkfb3 (6-phosphofructo-2-kinase/fructose-2,6-biphosphatase 3): implicated, TAS (Tg(Myh6-Pfkfb3)7Pne) PMID:15331593

Further genes annotated to more specific terms (68):
Ace, Adam17, Adrb2, Ager, Casp3, Cav1, Cav2, Ccl12, Ccl2, Cd28, Cd40, Cd40lg, Cd55, Cd55b, Ctla4, Cx3cl1, Cxcl10, Cxcr3, Cyp11b2, Egfr, Fgl2, Foxp3, Gja1, Gm5849, Grk2,
Gsn, H2-Ab1, Hamp, Hamp2, Hmgb1, Hspa5, Icam1, Icos, Il10, Il13, Il17a, Il22, Il22b, Il6, Itgb2, Itgb2l, Kcna5, Lcn2, Mif, Mir146b, Myh6, Nos1, Ppa1, Ppa2, Pparg,
Ptger4, Reg3b, Rorc, Rps6, Rxra, S100a8, S100a9, Sele, Sirt1, Slc25a4, Smad3, Spp1, Stat6, Tnfrsf11a, Tnfrsf11b, Tnfsf11, Txn1, Vcam1

Disease: extrinsic cardiomyopathy
A cardiomyopathy that is characterized by the pathology occurring outside of the myocardium.
Identifier: DOID:3978
Parent terms: is a cardiomyopathy
Child terms with annotated genes: alcoholic cardiomyopathy (5); myocarditis (64)
